# Reduced mitochondrial acetyl-CoA acetyltransferase activity in cultured fibroblasts

Organism: Homo sapiens
Source: Human Phenotype Ontology gene annotations

Concentration or activity of mitochondrial acetyl-CoA acetyltransferase (EC 2.3.1.9) as measured in cultured fibroblasts is below the limits of normal.

Genes with this phenotype in their diseases (1):
- ACAT1 (acetyl-CoA acetyltransferase 1): beta-ketothiolase deficiency (OMIM:203750)

Identifier: HP:4000204
Parent terms: is a Abnormal enzyme activity in cultured fibroblasts
